Organism: Sus scrofa
Source: Gene Ontology annotations
Aspect: molecular function
Evidence codes: IBA biological aspect of ancestor; IEA electronic annotation

Genes annotated directly (5):
- KMT5A (lysine methyltransferase 5A): enables, IEA; IBA
- KMT5B (lysine methyltransferase 5B): enables, IEA; IBA
- KMT5C (lysine methyltransferase 5C): enables, IEA; IBA
- SETD4 (SET domain containing 4): enables, IBA; IEA
- SMYD5 (SMYD family member 5): enables, IEA

Further genes annotated to more specific terms (2):
TP53BP1, PRDM6

GO term: histone H4K20 methyltransferase activity
Catalysis of the reaction: S-adenosyl-L-methionine + histone H4 L-lysine (position 20) = S-adenosyl-L-homocysteine + histone H4 N6-methyl-L-lysine (position 20). This reaction is the addition of a methyl group to the lysine residue at position 20 of the histone H4 protein.
Identifier: GO:0042799
Synonyms: histone H4 lysine 20-specific methyltransferase activity; histone H4K20 methylation; histone lysine N-methyltransferase activity (H4-K20 specific); histone methylase activity (H4-K20 specific); histone methyltransferase activity (H4-K20 specific); histone-H4K20 methyltransferase activity
Parent terms: is a protein-lysine N-methyltransferase activity; is a histone H4 methyltransferase activity
Child terms with annotated genes: histone H4K20me methyltransferase activity (3); histone H4K20 trimethyltransferase activity (1); histone H4K20 monomethyltransferase activity (4)
